Organism: Mus musculus
Source: TFLink, small- and large-scale evidence

Targets (99):
- Gm10718
- Rhot2 (ras homolog family member T2)
- Zfp992 (zinc finger protein 992)
- Prmt5 (protein arginine N-methyltransferase 5)
- Wbp4 (WW domain binding protein 4)
- Cd81 (CD81 antigen)
- Gm21738
- Mtnd1
- B4gat1 (beta-1,4-glucuronyltransferase 1)
- Psmb3 (proteasome (prosome, macropain) subunit, beta type 3)
- Prr14 (proline rich 14)
- Rnf10 (ring finger protein 10)
- Pomt1 (protein-O-mannosyltransferase 1)
- Gm10722
- Acin1 (apoptotic chromatin condensation inducer 1)
- Ndufv1 (NADH:ubiquinone oxidoreductase core subunit V1)
- Dux (double homeobox)
- Gcn1 (GCN1 activator of EIF2AK4)
- Mcoln1 (mucolipin 1)
- Atp5f1b (ATP synthase F1 subunit beta)
- Agbl5 (ATP/GTP binding protein-like 5)
- Mybbp1a (MYB binding protein (P160) 1a)
- Nle1 (notchless homolog 1)
- Mdn1 (midasin AAA ATPase 1)
- Dohh (deoxyhypusine hydroxylase/monooxygenase)
- Mtco2
- Tia1 (cytotoxic granule-associated RNA binding protein 1)
- Gm10715
- Zfp982 (zinc finger protein 982)
- 1700064H15Rik (RIKEN cDNA 1700064H15 gene)
- H4c1 (H4 clustered histone 1)
- Arrdc3 (arrestin domain containing 3)
- Sfi1 (Sfi1 homolog, spindle assembly associated (yeast))
- Fbxo31 (F-box protein 31)
- Ndufs7 (NADH:ubiquinone oxidoreductase core subunit S7)
- Knl1 (kinetochore scaffold 1)
- Cox4i1 (cytochrome c oxidase subunit 4I1)
- Gm29609 (predicted gene 29609)
- Vars2 (valyl-tRNA synthetase 2, mitochondrial)
- Zfand2a (zinc finger, AN1-type domain 2A)
- Psmd3 (proteasome (prosome, macropain) 26S subunit, non-ATPase, 3)
- Polg (polymerase (DNA directed), gamma)
- Ttc13 (tetratricopeptide repeat domain 13)
- Mid1 (midline 1)
- Fkbp8 (FK506 binding protein 8)
- Spata31e2 (spermatogenesis associated 31 subfamily E member 2)
- Srebf1 (sterol regulatory element binding transcription factor 1)
- Odc1 (ornithine decarboxylase, structural 1)
- Prr22 (proline rich 22)
- Pdia6 (protein disulfide isomerase associated 6)
- Rnase4 (ribonuclease, RNase A family 4)
- Plekhg2 (pleckstrin homology and RhoGEF domain containing G2)
- Psme3 (proteaseome (prosome, macropain) activator subunit 3 (PA28 gamma, Ki))
- Ptpa (protein phosphatase 2 protein activator)
- Gm10721
- Ctnna3 (catenin alpha 3)
- Rrp9 (ribosomal RNA processing 9, U3 small nucleolar RNA binding protein)
- Pias4 (protein inhibitor of activated STAT 4)
- Acp6 (acid phosphatase 6, lysophosphatidic)
- Smarcc2 (SWI/SNF related BAF chromatin remodeling complex subunit C2)
- Ciapin1 (cytokine induced apoptosis inhibitor 1)
- Nomo1 (nodal modulator 1)
- Fxr2 (FMR1 autosomal homolog 2)
- Fignl1 (fidgetin-like 1)
- Trim28 (tripartite motif-containing 28)
- Nono (non-POU-domain-containing, octamer binding protein)
- Dpp7 (dipeptidylpeptidase 7)
- Fmc1 (formation of mitochondrial complex V assembly factor 1)
- Mynn (myoneurin)
- Atp5f1a (ATP synthase F1 subunit alpha)
- Eapp (E2F-associated phosphoprotein)
- Bsg (basigin)
- Arhgef2 (Rho/Rac guanine nucleotide exchange factor 2)
- Paip1 (polyadenylate binding protein-interacting protein 1)
- Dhps (deoxyhypusine synthase)
- Acap3 (ArfGAP with coiled-coil, ankyrin repeat and PH domains 3)
- Ppp6r3 (protein phosphatase 6, regulatory subunit 3)
- Ppp1cc (protein phosphatase 1 catalytic subunit gamma)
- Ang (angiogenin, ribonuclease, RNase A family, 5)
- 2610042L04Rik (RIKEN cDNA 2610042L04 gene)
- Gm20683
- Aloxe3 (arachidonate lipoxygenase 3)
- Gm3264 (predicted gene 3264)
- Ifrd2 (interferon-related developmental regulator 2)
- Cog1 (component of oligomeric golgi complex 1)
- Mettl26 (methyltransferase like 26)
- Ilf2 (interleukin enhancer binding factor 2)
- Mtch2 (mitochondrial carrier 2)
- Ipo9 (importin 9)
- Ylpm1 (YLP motif containing 1)
- Mymx (myomixer, myoblast fusion factor)
- Gm10719
- Thap4 (THAP domain containing 4)
- Gm10717
- Lta4h (leukotriene A4 hydrolase)
- Slc29a1 (solute carrier family 29 (nucleoside transporters), member 1)
- Rab11a (RAB11A, member RAS oncogene family)
- Foxred1 (FAD-dependent oxidoreductase domain containing 1)
- Gm10720

Transcription factor: Ndufs2 (NADH:ubiquinone oxidoreductase core subunit S2)
